GO term: regulation of G protein-coupled receptor signaling pathway
Species: Gallus gallus
Database: Gene Ontology annotations
Description: Any process that modulates the frequency, rate or extent of G protein-coupled receptor signaling pathway.
Identifier: GO:0008277
Synonyms: regulation of G protein coupled receptor protein signaling pathway; regulation of G protein coupled receptor protein signalling pathway; regulation of G-protein coupled receptor protein signaling pathway; regulation of G-protein coupled receptor protein signalling pathway; regulation of G-protein-coupled receptor protein signalling pathway; regulation of GPCR protein signaling pathway
Parent terms: is a regulation of signal transduction
Regulates: regulates G protein-coupled receptor signaling pathway
Child terms with annotated genes: regulation of opsin-mediated signaling pathway (3); negative regulation of G protein-coupled receptor signaling pathway (38); positive regulation of G protein-coupled receptor signaling pathway (15); regulation of dopamine receptor signaling pathway (8); regulation of adenosine receptor signaling pathway (4); regulation of chemokine-mediated signaling pathway (5); regulation of adenylate cyclase-activating G protein-coupled receptor signaling pathway (8); regulation of angiotensin-activated signaling pathway (1); regulation of phospholipase C-activating G protein-coupled receptor signaling pathway (2); regulation of G protein-coupled receptor internalization (1); regulation of endocannabinoid signaling pathway (1); regulation of opioid receptor signaling pathway (1)
Aspect: biological process
Evidence codes: IBA biological aspect of ancestor; IEA electronic annotation

Genes annotated directly (3):
- USP33 (ubiquitin specific peptidase 33): involved in, IBA; IEA
- RGS14 (regulator of G-protein signaling 14): involved in, IEA; IBA
- ZDHHC7 (zinc finger DHHC-type containing 7): involved in, IBA; IEA

Genes annotated directly: involved in, IEA (15):
- RBM44 (RNA binding motif protein 44)
- LOC107051449 (beta-arrestin-1)
- RGS6 (regulator of G protein signaling 6)
- RGS9 (regulator of G-protein signaling 9)
- RGS7 (regulator of G protein signaling 7)
- GPR158 (G protein-coupled receptor 158)
- PDCL (phosducin like)
- FRMPD1 (FERM and PDZ domain containing 1)
- PDC (phosducin)
- RGS11 (regulator of G-protein signaling 11)
- PLCB1 (phospholipase C beta 1)
- USP20 (ubiquitin specific peptidase 20)
- RAMP3 (receptor activity modifying protein 3)
- RGS10 (regulator of G-protein signaling 10)
- ADCYAP1 (adenylate cyclase activating polypeptide 1)

Genes annotated directly: involved in, IBA (5):
GIT1 KCTD12B KCTD8 A0A8V0ZMJ5 KCTD16

Further genes annotated to more specific terms (55):
- A0A8V0X8L8
- A0A8V0YAN8
- A0A8V0YDX3
- A0A8V0Z7J9
- A0A8V0ZHG0
- ACPP (acid phosphatase, prostate)
- ADA (adenosine deaminase)
- ARR3 (arrestin 3)
- ASIP (agouti signaling protein)
- ATP2B4 (ATPase plasma membrane Ca2+ transporting 4)
- CAV2 (caveolin 2)
- DRD3 (dopamine receptor D3)
- DTNBP1 (dystrobrevin binding protein 1)
- GPER1 (G protein-coupled estrogen receptor 1)
- GPR182 (G protein-coupled receptor 182)
- GRK2 (G protein-coupled receptor kinase 2)
- GRK6 (G protein-coupled receptor kinase 6)
- GRK7 (G protein-coupled receptor kinase 7)
- GRP (gastrin releasing peptide)
- LRRK2 (leucine rich repeat kinase 2)
- MGLL (monoglyceride lipase)
- MGRN1 (mahogunin ring finger 1)
- MYO18B (myosin XVIIIB)
- NOS1 (nitric oxide synthase 1)
- OSGIN1 (oxidative stress induced growth inhibitor 1)
- PALM (paralemmin)
- PDE3A (phosphodiesterase 3A)
- PDE4D (phosphodiesterase 4D)
- PDE6H (phosphodiesterase 6H)
- POMC (proopiomelanocortin)
- PPP1R19B (protein phosphatase 1 regulatory subunit 19B)
- PRKCA (protein kinase C alpha)
- PRKCB (protein kinase C beta)
- PRKD1 (protein kinase D1)
- PRMT5 (protein arginine methyltransferase 5)
- RACK1 (receptor for activated C kinase 1)
- RGS1 (regulator of G-protein signaling 1)
- RGS13 (regulator of G-protein signaling 13)
- RGS16 (regulator of G-protein signaling 16)
- RGS17 (regulator of G-protein signaling 17)
- RGS18 (regulator of G-protein signaling 18)
- RGS19 (regulator of G-protein signaling 19)
- RGS20 (regulator of G-protein signaling 20)
- RGS4 (regulator of G-protein signaling 4)
- RGS5 (regulator of G-protein signaling 5)
- RGS8 (regulator of G-protein signaling 8)
- ROBO1 (roundabout guidance receptor 1)
- RPGRIP1L (RPGRIP1 like)
- SAG (S-antigen visual arrestin)
- SH2B3 (SH2B adaptor protein 3)
- SLC24A1 (solute carrier family 24 member 1)
- SLIT2 (slit guidance ligand 2)
- SLIT3 (slit guidance ligand 3)
- VPS35 (VPS35 retromer complex component)
- YWHAB (tyrosine 3-monooxygenase/tryptophan 5-monooxygenase activation protein beta)
